hsa-miR-2117
Homo sapiens, Harmonizome dataset TargetScan Predicted Nonconserved microRNA Targets

Link: http://www.targetscan.org/cgi-bin/targetscan/vert_70/targetscan.cgi?mirg=hsa-miR-2117
Set type: microRNA
Association: target gene-microRNA associations predicted using nonconserved miRNA seed sequences
Measurement: association by computational motif search

Genes (403):
EBPL, QNG1, PAICS, FRRS1, CPSF2, CPVL, FAM221A, C9, VPS33B, PSIP1, ANXA3, VRK2, FAM114A1, ANKRD20A3P, RB1CC1, SLCO1A2, SNRPB, DNMT3A, GCNT7, LOX, CFAP91, CYB5R4, POLR3B, UTY, OSBPL11,
EIF2S1, SPP1, C3orf62, SLC66A1LP, PTER, TASP1, CSRP3, ARHGDIB, MRPL9, SPDYE5, RPRD2, ATOSB, NPFFR2, SPDYE1, HKDC1, SPDYE6, PMAIP1, TMEM87A, TTPA, PPP2R3C, GPRASP1, COX11, ZNF610, TUBGCP3, PTPDC1,
SUSD1, METAP1, LIMA1, CDC42SE2, CD1D, ADTRP, USP38, AGTR1, JCHAIN, CNDP2, ZNF766, GAD2, CFHR5, BMP3, PSME3IP1, OTUD6B, SIGLEC6, TNFSF11, CXCL3, DKK2, ASB4, SLC5A7, HLTF, RAB40C, TLCD5,
GORAB, STMN1, ASXL2, C5orf22, DNAJC14, DNAJC3, TUBA8, ZNF485, ZNF732, COMMD8, MTTP, IL1RAP, DLG3, BORCS7, SCHIP1, MPDZ, ATF6, WNT8A, IQCJ-SCHIP1, DTNA, ZC2HC1A, NDUFA6, KRTAP4-3, TMEM132E-DT, CIT,
CA14, B4GALT5, ZNF528, GPR65, ATG14, STX11, SP7, PRMT2IP, BIN2, DOCK7, ZNF233, SLC67A2, DCUN1D3, SIGLECL1, FAM124B, OAS1, BTN2A2, OXGR1, TMOD3, STAMBP, PLET1, OSBPL1A, PIGA, BBS4, TM2D1,
RCBTB1, TLR5, RGS7BP, YOD1, BAIAP2, ATE1, PRDM1, RPAIN, MCHR1, TOMM20, ARHGEF15, ADGRG3, EXOC4, SSH2, OR51E1, AKAP10, NR4A3, ACSL1, TPM3, FKBP1A, CLEC4A, PLPP5, C8orf44, PRKG1, ARFGEF3,
TCHP, TMEM248, ZNF770, PAK2, LAPTM4B, PRY2, BTN2A1, SOX2, CEP104, PDE1B, ZNF350, PRY, LRRC1, FKTN, CLVS1, TMTC2, RBM23, PURB, KCNK10, ZNF780B, LGR4, ZNF385D, EIF2B1, PWWP2A, GOT1,
CCT5, SELE, VPS11, LECT2, RAB3B, PRELID3B, AOPEP, SMARCD1, SLC11A2, SWT1, LACC1, AK5, GALNT12, PLCD4, NBPF4, CREB3L2, CDC27, TAF4, NOX4, ESYT2, RNF141, MXD3, CYP24A1, C8orf34, BCLAF1,
ZC3H13, NLE1, KCNMA1, C2orf15, PARP9, PMM1, NUAK2, BNIP2, DUSP3, MARCHF3, PIAS1, ENDOD1, WDR12, CPOX, EBF1, SEMA6D, ZNF398, GCG, SEMA3A, ITIH5, PLXNA4, ALKBH1, ARID2, TMOD1, TMEM232,
ACP3, CNTLN, ZNF721, CCT6A, RAD51B, DDHD1, CREG1, TET2, DEF6, EVI2A, PLCL1, SERTAD1, RUNX1T1, IMPACT, HDAC7, CC2D2B, SVIP, UGT2A3, PPP1R1A, UBE4A, CD300LG, RIC3, TMC1, GPR39, PTGFR,
LCOR, CHRDL1, MAGEC1, TBC1D8B, C6orf47, NOLC1, IL18BP, GPR176, NCOR1, ATP5MG, CCDC3, FBXO47, B3GNT5, C3orf80, EDRF1, SOWAHC, KAZALD1, ADAMTS2, DSCC1, ABHD18, ZNF558, ENPP1, ZBED11, ITGB1BP1, WDFY2,
METTL9, SCUBE2, MYO6, TMEM100, LAMP2, MPPED2, TACR1, RBM44, LAMP3, HAUS6, TCF7L1, IQGAP2, PLA2G4F, ARPIN, KCNN3, PKP1, GPR179, FCRLA, TBL2, PLEKHA7, SSR1, ITGB8, SPRTN, SNX21, DOCK5,
TNIK, HACD3, SRP72, FBXL12, CBLL1, LARP4, NBPF14, SLC17A6, NOX5, FZD2, TBX18, RGL1, SCCPDH, MTUS1, HDAC6, PLEKHB2, CALU, PRELP, CBLB, MAP4K2, IGHMBP2, VAMP4, MAFF, TSC22D2, ACER3,
NHERF1, FBXL5, PGM3, SNCAIP, USF1, C8orf48, NYNRIN, USP31, ZNF322P1, PDE8B, KLHDC2, CPNE6, HEG1, ZNF322, PAXBP1, KCTD20, NUDCD1, MS4A3, IL11, PIGZ, KCNJ5-AS1, AICDA, HSD17B13, LSAMP, GCNT3,
ANAPC7, EXT2, CASP10, TGIF1, HOXA4, CSGALNACT2, PDGFC, ORC4, TGFBR1, PACC1, SOX11, BMP6, PGM5, HOMEZ, NOL9, ZNF37A, DOCK10, PEX10, L2HGDH, ERC1, AVIL, SMCHD1, CXADR, TMCO4, LINC02694,
PTCD3, POLI, ST8SIA1, CLLU1-AS1, CHML, CPB2, MYH9, DZIP1L, GLIPR1, PDE4DIP, LARS1, ZXDC, ZNF24, SMARCA1, PWP2, ZNF140, RAB11A, PLXNC1, E2F2, NCOA3, PLEKHG2, DCN, VCPKMT, IGFBP3, LPIN3,
SH3BGR, HOMER2, RANBP6
